# Cytotoxic T cell, Undefined, Undefined

Organism: Homo sapiens
Source: CellMarker 2.0
Tissue: Undefined
Condition: Undefined

Marker genes (2):
- CD8A (CD8 subunit alpha): reported as CD8; experiment (PMID 31700674)
- CD3: experiment (PMID 31700674)

Cell Ontology: CL:0000910
Papers: Microfluidics-assisted multiplexed biomarker detection for in situ mapping of immune cells in tumor sections. Microsystems & nanoengineering 2019 (PMID 31700674)
